MXI1 (Homo sapiens): relations recorded in MSigDB transcription factor motif sets

MXI1 has its expression controlled by AHR; CDC5L; CEBPA; DBP; ESR1; FOXA1; FOXJ2; FOXO4; HNF1A; HNF4A; IL10; IRF1; IRF8; LEF1; MAZ; MEF2A; MYB; NKX2-1; NR3C1; PAX4; REPIN1; RREB1; SOX5; SRY; TGIF1.
MXI1 has its expression controlled by TP53; ZEB1.